Gene list: regulation of sodium ion transport (GO:0002028)
Species: Danio rerio
Database: FishEnrichr library GO Biological Process GeneRIF
Set type: genes linked to the term through PubMed papers that mention both

Genes (10):
agt, atp1a2a, atp6v1aa, edn1, ednraa, foxo1a, ppp3ca, slc12a10.2, slc8a4a, trim63a
